Organism: Homo sapiens
Source: DISEASES (Jensen lab), knowledge channel; confidence from 1 to 5

Genes annotated directly (1):
- SLITRK1 (SLIT and NTRK like family member 1): confidence 5, MedlinePlus

Term: ICD10:F95
